GO term: Wnt signaling pathway, planar cell polarity pathway
Species: Sus scrofa
Database: Gene Ontology annotations
Description: A type of non-canonical Wnt signaling pathway in which Wnt binding to its receptor on the surface of a target cell results in the activation small G proteins such as Rho, Rac, and Cdc42 which, in turn activate effectors, including C-Jun N-terminal kinase (JNK) and Rho kinase (Rok). The signaling ends with change in the transcription of target genes and/or reorganisation of the cytoskeleton.
Identifier: GO:0060071
Synonyms: PCP pathway; planar cell polarity pathway; Wnt receptor signaling pathway, planar cell polarity pathway; Wnt receptor signalling pathway, planar cell polarity pathway; Wnt-activated signaling pathway, planar cell polarity pathway
Parent terms: is a non-canonical Wnt signaling pathway
Aspect: biological process
Evidence codes: IBA biological aspect of ancestor; IEA electronic annotation

Genes annotated directly (1):
- VANGL2 (VANGL planar cell polarity protein 2): involved in, IBA

Genes annotated directly: involved in, IEA (7):
- DVL1 (dishevelled segment polarity protein 1)
- DVL2 (dishevelled segment polarity protein 2)
- DVL3 (dishevelled segment polarity protein 3)
- FZD3 (frizzled class receptor 3)
- PRICKLE1 (prickle planar cell polarity protein 1)
- RYK (receptor like tyrosine kinase)
- WNT7A (Wnt family member 7A)
